Gene set: GOBP_PROTEIN_POLY_ADP_RIBOSYLATION
Species: Mus musculus
Database: MSigDB 2026.2.Mm, GO biological process
Description: protein poly-ADP-ribosylation
Exact source: GO:0070212

Members (15):
- Casp1 (caspase 1)
- Casp3 (caspase 3)
- Casp7 (caspase 7)
- Enpp1 (ectonucleotide pyrophosphatase/phosphodiesterase 1)
- Hpf1 (histone PARylation factor 1)
- Macroh2a1 (macroH2A.1 histone)
- Mapk8 (mitogen-activated protein kinase 8)
- Parp1 (poly (ADP-ribose) polymerase family, member 1)
- Parp10 (poly (ADP-ribose) polymerase family, member 10)
- Parp14 (poly (ADP-ribose) polymerase family, member 14)
- Parp2 (poly (ADP-ribose) polymerase family, member 2)
- Sirt6 (sirtuin 6)
- Tnks (tankyrase, TRF1-interacting ankyrin-related ADP-ribose polymerase)
- Tnks2 (tankyrase, TRF1-interacting ankyrin-related ADP-ribose polymerase 2)
- Yars1 (tyrosyl-tRNA synthetase 1)
